Organism: Mus musculus
Source: Rat Genome Database disease ontology annotations
Evidence codes: IAGP association of genotype and phenotype; ISO sequence orthology

Genes annotated directly (2):
- Gch1 (GTP cyclohydrolase 1): ISO from ClinVar PMID:23660475
- Tor1a (torsin family 1, member A (torsin A)): IAGP from MouseDO

Further genes annotated to more specific terms (63):
- Actb (actin, beta)
- Actl6a (actin-like 6A)
- Adss1 (adenylosuccinate synthase 1)
- Ano3 (anoctamin 3)
- Atp13a2 (ATPase type 13A2)
- Atp1a3 (ATPase, Na+/K+ transporting, alpha 3 polypeptide)
- Cacna1b (calcium channel, voltage-dependent, N type, alpha 1B subunit)
- Cacna1g (calcium channel, voltage-dependent, T type, alpha 1G subunit)
- Cc2d1a (coiled-coil and C2 domain containing 1A)
- Ciz1 (CDKN1A interacting zinc finger protein 1)
- Col6a3 (collagen, type VI, alpha 3)
- Des (desmin)
- Dok7 (docking protein 7)
- Drd5 (dopamine receptor D5)
- Ebf3 (early B cell factor 3)
- Efemp1 (epidermal growth factor-containing fibulin-like extracellular matrix protein 1)
- Epg5 (ectopic P-granules 5 autophagy tethering factor)
- Ezh1 (enhancer of zeste 1 polycomb repressive complex 2 subunit)
- Fbxo7 (F-box protein 7)
- Flt4 (FMS-like tyrosine kinase 4)
- Gabra3 (gamma-aminobutyric acid type A receptor subunit alpha 3)
- Gabrg2 (gamma-aminobutyric acid type A receptor, subunit gamma 2)
- Gli3 (GLI-Kruppel family member GLI3)
- Grin2a (glutamate receptor, ionotropic, NMDA2A (epsilon 1))
- H2-Ab1 (histocompatibility 2, class II antigen A, beta 1)
- Hivep2 (human immunodeficiency virus type I enhancer binding protein 2)
- Kansl1 (KAT8 regulatory NSL complex subunit 1)
- Kcnq2 (potassium voltage-gated channel, subfamily Q, member 2)
- Kmt2a (lysine (K)-specific methyltransferase 2A)
- Kmt2c (lysine (K)-specific methyltransferase 2C)
- Kmt2d (lysine (K)-specific methyltransferase 2D)
- Kmt5b (lysine methyltransferase 5B)
- Lig3 (ligase III, DNA, ATP-dependent)
- Map2k1 (mitogen-activated protein kinase kinase 1)
- Mbd5 (methyl-CpG binding domain protein 5)
- Mecp2 (methyl CpG binding protein 2)
- mt-Nd4 (NADH dehydrogenase 4, mitochondrial)
- Naa15 (N(alpha)-acetyltransferase 15, NatA auxiliary subunit)
- Nexmif (neurite extension and migration factor)
- Npc1 (NPC intracellular cholesterol transporter 1)
- Otogl (otogelin-like)
- Papss1 (3'-phosphoadenosine 5'-phosphosulfate synthase 1)
- Pibf1 (progesterone immunomodulatory binding factor 1)
- Piezo2 (piezo-type mechanosensitive ion channel component 2)
- Pqbp1 (polyglutamine binding protein 1)
- Ptch1 (patched 1)
- Ryr1 (ryanodine receptor 1, skeletal muscle)
- Setd5 (SET domain containing 5)
- Slc25a4 (solute carrier family 25 (mitochondrial carrier, adenine nucleotide translocator), member 4)
- Slc25a46 (solute carrier family 25, member 46)
- Slc2a10 (solute carrier family 2 (facilitated glucose transporter), member 10)
- Smarce1 (SWI/SNF related BAF chromatin remodeling complex subunit E1)
- Stag1 (STAG1 cohesin complex component)
- Taf1 (TATA-box binding protein associated factor 1)
- Tbck (TBC1 domain containing kinase)
- Thap1 (THAP domain containing, apoptosis associated protein 1)
- Trpm3 (transient receptor potential cation channel, subfamily M, member 3)
- Trpv4 (transient receptor potential cation channel, subfamily V, member 4)
- Ube2i (ubiquitin-conjugating enzyme E2I)
- Ugp2 (UDP-glucose pyrophosphorylase 2)
- Zbtb10 (zinc finger and BTB domain containing 10)
- Zbtb20 (zinc finger and BTB domain containing 20)
- Zfp532 (zinc finger protein 532)

Disease: focal dystonia
A dystonia that is localized to a specific part of the body.
Identifier: DOID:0050836
Synonyms: focal dystonias; focal dystonia, task-specific; FTSD; Musician's Dystonia; occupational cramp; occupational dystonia
Parent terms: is a dystonia
Child terms with annotated genes: cervical dystonia (47); oculogyric crisis (3); oromandibular dystonia (4); spasmodic dystonia (2); cranio-facial dystonia (1); torsion dystonia 7 (1); dystonia 23 (2); dystonia 24 (1); X-linked dystonia-parkinsonism (1); blepharospasm (4)
